Disease: neurogenic bladder
Species: Homo sapiens
Database: Alliance of Genome Resources disease annotations
Description: Dysfunction of the URINARY BLADDER due to disease of the central or peripheral nervous system pathways involved in the control of URINATION. This is often associated with SPINAL CORD DISEASES, but may also be caused by BRAIN DISEASES or PERIPHERAL NERVE DISEASES.
Identifier: DOID:12143
Synonyms: Atonic Neurogenic Bladder; Bladder Neurogenesis; Neurogenic Bladder Disorder; neurogenic bladder disorders; Neurogenic Dysfunction of the Urinary Bladder; neurogenic urinary bladder
Parent terms: is a bladder disease; is a Neurologic Manifestations
Evidence codes: IEA electronic annotation; IEP expression pattern

Associated genes (1):
- NGF (nerve growth factor): implicated via orthology, IEA based on Ngf (Rno) | marker, IEP PMID:23301927
